Phenotype: transposable element transposition: increased (ethyl methanesulfonate)
Species: Saccharomyces cerevisiae S288C
Database: Saccharomyces Genome Database phenotype annotations
Parent terms: is a transposable element transposition: increased

Genes whose perturbation gives this phenotype (1):
- YAP1 (DNA-binding transcription factor YAP1): null, classical genetics, significant increase in Ty1 mobility PMID:20401468
